ZNF234 (zinc finger protein 234)
Homo sapiens, ChEA3, GTEx co-expression library

Content: the 300 genes whose expression follows the factor's most closely across GTEx samples

Co-expressed genes (300):
ZNF225, TRPM7, ZNF283, ZSCAN20, ZNF45, TEFM, ZNF480, ZNF84, MTX3, ZNF224, ZNF322, BTN2A3P, ZNF765, ALG11, NOL8, ZNF805, ZNF619, ZCCHC4, UTP23, ZNF845, SCAF11, ZNF383, ZNF81, CASP8AP2, TRIM56,
SLC30A6, ALG10B, TRMT13, CYB5R5, NHLRC2, SHQ1, ZNF527, LIPT1, METTL18, FPGT, NOC3L, KATNB1, HELQ, ZNF397, PRIMPOL, ZNF850, LYSMD3, NANP, ZNF550, DBR1, ETAA1, SRSF10, AP3M1, ZBTB1, CWC22,
YTHDF3, MTERF1, ZKSCAN3, WASHC4, ZC3HAV1L, THOC2, ZNF284, NEK9, ZC3H7A, VPS26C, TAF1A, ZXDA, ZNF354C, ZNF808, ZNF699, RAD50, ZNF17, ZNF221, FAM120A, ZCCHC9, ZNF347, ZNF155, FSAF1, CSTPP1, ATF1,
ZNF70, ZNF417, RECQL, LSM8, WDR36, KRR1, ZNF718, FASTKD2, MED20, SOCS4, ICE2, TCEAL5, MTERF3, ZNF616, MTAP, DNAJC13, ZNF790, TAS2R20, PBRM1, MED1, ABCB7, ZNF32-AS2, KCTD13, METTL15, MITD1,
ZSCAN23, RBM12B, SLC7A6OS, BSCL2, GNL1, SLFN12, ZNF623, RIOK2, FBH1, DPH5, QNG1, ZNF813, WDCP, ZNF665, LRRC69, GAS5-AS1, ZZZ3, EVI5L, ALG10, ARHGEF4, NOL11, PTCD2, TAF2, PGBD4, FBXO22,
ATP6V0C, YME1L1, ABHD8, POLK, BLOC1S5, KCNMB3, TRMT61B, ZNF773, FBXL19, UXT-AS1, ZNF26, NOM1, CSMD1, TOLLIP, KLHL9, DLST, ZNF337-AS1, TIGD7, NCOA3, ARHGAP17, CCDC122, ASRGL1, PRKCZ, CGGBP1, GTF3C3,
PPP2R2B, KIAA0319, MAVS, SRFBP1, MDFIC, TAF1, DISP3, TYW3, ZNF485, ZNF28, THRAP3, GIT1, WDR89, EDA2R, TRIP11, NUP43, TNPO1, CNNM1, AP4E1, PTPRA, APOOL, RUNDC3A, CDK4, RAB11FIP4, PAXIP1-AS2,
DET1, FCF1, SIKE1, SERP2, FASTKD3, MTDH, AIMP1, PPP2R2C, ALKBH8, PHC3, DEK, RIMS4, RRAS2, SPTBN2, NUP160, OTUB1, NOL4, ZNF670-ZNF695, LMTK3, FBXL4, CCNG1, TRNT1, RDH14, VRK2, SNRNP48,
LINC00630, CHAMP1, LRRC4B, PITHD1, STK32C, PODXL2, RNFT2, ZNF625, WARS2, HMGN4, RIC1, MTREX, ACSL6, ARF3, ERICH3, ANAPC1, PRP4K, RHBDD1, PIN1, ZNF852, CTNNA2, REST, ZNF343, ZNF12, NYAP1,
SEC23IP, GNL3L, TTC27, THAP6, NUP37, ATP6V1F, CDV3, ADGRB1, ZSCAN21, PNMA3, SZRD1, RNASEH1, CHCHD6, WDR5B, PAK6, TNFRSF10B, HFE, ASPNAT, ZNF701, PHF24, FSD1, POLR2B, GALK2, MRPS27, TMEM9B-AS1,
GLUD1P3, ZNF227, MAP6, IGSF8, KRIT1, ZNF146, ZNF573, STMN3, ZBTB6, LCMT2, CDC73, RAB3GAP2, KRABD2, ERCC8, MAP3K7, ALKBH1, ICE1, TSTD2, CRACDL, IQCE, ADORA1, ZFX, TICAM2, WBP2, UBXN2A,
VPS26B, PHYHIPL, HAR1B, SLFN5, CCAR1, PCYT1B, CALM2, HEATR1, KIF1A, DLGAP2, ZNF501, IP6K1, DEAF1, RSL1D1, EIF2D, G3BP1, QTRT2, TMEM267, FAIM2, DLGAP3, MAP7D2, FTSJ3, ZMYM1, WDR75, ZNF491
